Protein Localization to Microtubule Organizing Center (GO:1905508)
Homo sapiens, Enrichr library GO Biological Process 2026

Set type: genes annotated to a Gene Ontology biological process
Resource: http://www.geneontology.org/

Genes (20):
- CEP350 (centrosomal protein 350)
- SNX10 (sorting nexin 10)
- CEP250 (centrosomal protein 250)
- KIAA0753 (KIAA0753)
- CEP131 (centrosomal protein 131)
- TRIM69 (tripartite motif containing 69)
- STK3 (serine/threonine kinase 3)
- DCTN2 (dynactin subunit 2)
- HOOK3 (hook microtubule tethering protein 3)
- CEP192 (centrosomal protein 192)
- CEP83 (centrosomal protein 83)
- SPAG5 (sperm associated antigen 5)
- CCDC14 (coiled-coil domain containing 14)
- CEP78 (centrosomal protein 78)
- PIBF1 (progesterone immunomodulatory binding factor 1)
- CSNK1D (casein kinase 1 delta)
- BBS4 (Bardet-Biedl syndrome 4)
- STIL (STIL centriolar assembly protein)
- PCM1 (pericentriolar material 1)
- C2CD3 (C2 domain containing 3 centriole elongation regulator)
